Set: MDA-MB-453 cell
Species: Homo sapiens
Database: Enrichr library Tissue Protein Expression from ProteomicsDB
Set type: proteins with high abundance in a cell line or tissue by mass spectrometry
Resource: https://www.proteomicsdb.org/

Genes (301):
ABCG1, ACTL7B, ACVR2B, ADCY1, ADGRG5, ADIPOR1, AKAP5, ANKRD2, APOA5, AREG, ARF3, ARK2C, ARTN, ASB18, ATCAY, ATG4A, ATOH7, ATOSA, ATP2C2, AXDND1, B3GALNT1, B3GNT2, BAMBI, BEST3, BRF1,
BSN, BTBD8, BTN2A2, C1orf216, C9orf72, CACNA1B, CACNA1E, CALHM6, CASP12, CCDC136, CCDC28A, CCL17, CCND3, CDC14A, CDIN1, CDK8, CDYL2, CELA1, CIMAP1D, CITED2, CLCN2, CMTM2, CNIH3, CPAMD8, CREB3L4,
CTAG2, CTSO, DBF4B, DBX2, DDIT4, DEGS2, DENND10P1, DGCR2, DGCR6L, DGKD, DISP2, DPY19L3, DRD3, DSEL, DUSP21, DYRK1B, DZANK1, E4F1, EDEM2, EFNA4, EFS, EGFL7, EHF, EID2B, EP400P1,
EPHX4, ERCC6L2-AS1, FAM168B, FERRY3, FGF8, FHDC1, FOXA1, FOXO6, FZD4, FZR1, GALNT14, GATA3, GHR, GLIS3, GNG13, GPR157, GRHL2, GRIK5, GUCY2C, HAPLN2, HCN1, HHEX, HOXD4, HS3ST4, HSF4,
HSP90AA5P, ID2, IFNAR1, IGFN1, IL17RD, IL1R1, IL23R, IL36R, IL38, INPP5J, IRX4, ITM2A, JAG2, KAT2A, KCNH5, KCTD19, KIF4B, KLHL32, LAPTM4A, LCA5, LEKR1, LHX4, LINC00472, LINC00588, LINC03040,
LMO1, LMX1B, LNX2, LRFN4, LRIT1, LRRC26, LYG2, LYSMD1, MAGEB17, MAML1, MAP3K13, MARCHF1, MARCHF6, MBTPS1, MBTPS2, MCUB, MEGF9, METTL8, MMP27, MTLN, MYOCD, N4BP3, NAP1L3, NCOA4, NEK10,
NETO2, NR3C2, OLIG2, OR51Q1, OR52E4, OR56A1, ORAI3, OTOA, OVCH1, PABPC1L, PADI6, PARD6G, PARP3, PCDHB4, PCDHGA5, PCGF3, PCNX1, PEX2, PGAM4, PHLDB3, PIGM, PIGX, PITPNM2, PKIB, PLB1,
PLPP4, PLPP5, PLPP7, POLE2, POLL, PPM1D, PRLH, PRM2, PRR15, PRTG, PSAPL1, PTCD2, PTCRA, RAB11FIP3, RASD2, RASSF7, RCAN2, RDH5, REEP1, REXO6P, RGS21, RHBDD3, RIMKLB, RIT2, RLN3,
RNF128, RNF167, RNF19A, RNF207, RPH3AL, RTL8A, RTN4R, RWDD2B, SAMD13, SCN3A, SCNM1, SCNN1D, SEC14L5, SECTM1, SHISA3, SIX1, SLC10A2, SLC12A3, SLC15A3, SLC22A5, SLC25A31, SLC25A37, SLC26A3, SLC30A4, SLC36A1,
SLC66A1LP, SLC9A8, SNAPC1, SNED1, SOCS7, SPSB2, SPSB3, SPTSSB, SS18L1, SUSD6, SYCP2, TBC1D9, TCP11L2, TEAD2, TEKT5, TEN1, TERB1, TEX26, TFAP2A, TFDP3, TGFB3, TIMM23B, TMEM127, TMEM185B, TMEM62,
TMEM95, TMTC2, TNFRSF11B, TNFRSF25, TOGARAM1, TP53INP2, TPTE, TRBV12-3, TRIB1, TRIM61, TRIM62, TSKU, TTC24, TTLL2, TTLL4, TUSC1, TYW2, UBOX5, USP37, USP6, VASH2, VPS37D, WDR93, YPEL1, ZBTB2,
ZCCHC12, ZDHHC24, ZDHHC9, ZMYM5, ZNF229, ZNF324B, ZNF333, ZNF334, ZNF345, ZNF407, ZNF440, ZNF449, ZNF500, ZNF600, ZNF618, ZNF619, ZNF629, ZNF653, ZNF672, ZNF771, ZNF818P, ZNF84, ZNG1B, ZNRF1, ZSCAN22,
ZSCAN5A
